Organism: Schizosaccharomyces pombe
Source: Gene Ontology annotations
Aspect: molecular function
Evidence codes: IEA electronic annotation; ISO sequence orthology; ISS sequence or structural similarity

Genes annotated directly (1):
- cps1 (carboxypeptidase): enables, IEA; ISO

Shown not to apply (1):
- ecm14 (carboxypeptidase): enables, ISS

GO term: metallocarboxypeptidase activity
Catalysis of the hydrolysis of a single C-terminal amino acid residue from a polypeptide chain by a mechanism in which water acts as a nucleophile, one or two metal ions hold the water molecule in place, and charged amino acid side chains are ligands for the metal ions.
Identifier: GO:0004181
Parent terms: is a carboxypeptidase activity; is a metalloexopeptidase activity
